Organism: Homo sapiens
Source: Alliance of Genome Resources disease annotations
Evidence codes: IAGP association of genotype and phenotype

Associated genes (1):
- MED23 (mediator complex subunit 23): implicated, IAGP

Disease: autosomal recessive intellectual developmental disorder 18
An autosomal recessive intellectual developmental disorder that is characterized by impaired intellectual development with or without epilepsy and that has material basis in homozygous or compound heterozygous mutation in the MED23 gene on chromosome 6q23.
Identifier: DOID:0081190
Synonyms: Intellectual developmental disorder, autosomal recessive 18, with or without epilepsy; INTELLECTUAL DISABILITY, AUTOSOMAL RECESSIVE 18; MED23-RELATED CONDITION; Mental Retardation, Autosomal Recessive 18; MRT18
Parent terms: is a autosomal recessive intellectual developmental disorder
